Organism: Homo sapiens
Source: Enrichr library SubCell BarCode
Set type: proteins located in a subcellular compartment
Resource: http://www.subcellbarcode.org/

Genes (207):
ADNP, ADNP2, AKAP8, ARID4A, ATF2, ATRX, BAHD1, BANP, BCOR, BPTF, BRD2, C5orf24, CAAP1, CABIN1, CACTIN, CBLL1, CBX2, CDCA2, CDCA5, CDYL, CEBPB, CENPO, CFAP157, CGAS, CHAF1B,
CHAMP1, CHD4, CHERP, CLK2, COIL, CPSF1, CPSF2, CREB1, CSTF3, CWC22, CWC25, CXXC5, DDX39A, DDX39B, DEDD, DHX15, DHX8, DLX2, DNMT3A, E2F6, EIF4A3, ESCO1, ESRRA, FBXO28, FIP1L1,
FOSB, FOSL2, FSAF1, FUBP3, GATA2, GLE1, GPANK1, H2BC26, HCFC2, HEG1, HLTF, HMG20A, HMGA1, HNRNPF, HNRNPH1, HNRNPH2, HNRNPUL2, IK, ING4, ING5, JADE1, JADE2, JUN, JUNB, JUND,
KDM2A, KDM5B, KIF18B, KIF20A, KIF22, KRT84, L3MBTL2, L3MBTL3, LCOR, LCORL, LMNA, LRIF1, MBD2, MDC1, MDN1, MEAF6, MFAP1, MGA, MPHOSPH8, MTA1, MTA3, MUM1, NCOA5, NFIC, NFIL3,
NFKBIL1, NHP2, NIPBL, NKTR, NOLC1, NOP10, NR2C1, NSD3, NSMCE3, NSMCE4A, NTHL1, NUP153, NXF1, NXT1, NXT2, ORC1, OVOL1, PARN, PAX9, PAXBP1, PCGF1, PCGF6, PDIK1L, PDS5B, PHF1,
PHF20L1, PHF3, PKP1, POGZ, PSIP1, RAD21, RANBP2, RBFOX2, RBM10, RBM12B, RBM15, RBM15B, RBM17, RBM22, RBM39, RBM6, RBMXL1, RCC1, REV1, RIF1, RNF168, RNF169, RRP15, SAMD1, SCAF11,
SDE2, SENP7, SETD2, SF3A2, SF3A3, SF3B1, SLF2, SLU7, SMARCA1, SMC1A, SMC3, SMC5, SMC6, SMU1, SNIP1, SNW1, SOX11, SRCAP, STAG1, STAG2, SUPT6H, SYF2, SYMPK, TARDBP, TEF,
TERF1, TFIP11, TMPO, TTC14, U2SURP, USF1, USF2, USPL1, VIRMA, WDR12, WDR33, YLPM1, ZBED4, ZBTB26, ZBTB40, ZBTB42, ZBTB7B, ZC3H13, ZC3H18, ZCCHC10, ZFP1, ZNF148, ZNF174, ZNF263, ZNF280D,
ZNF362, ZNF367, ZNF496, ZNF524, ZNF581, ZNF638, ZNF644

Gene list: MCF7 Nuclear N2 30609389
